Organism: Caenorhabditis elegans
Source: WormBase phenotype annotations

Genes whose perturbation gives this phenotype (22):
- shk-1 (Potassium voltage-gated channel protein shk-1): (RNAi) WBPaper00006234; (RNAi) WBPaper00028359
- lev-1 (Acetylcholine receptor subunit beta-type lev-1): (allele) WBPaper00029130
- tax-2 (Cyclic nucleotide-binding domain-containing protein): (allele) WBPaper00031999
- unc-38 (Acetylcholine receptor subunit alpha-type unc-38): (allele) WBPaper00029130
- R186.13 (ncRNA): (allele) WBPaper00033073
- emc-6 (ER membrane protein complex subunit 6): (allele) WBPaper00042060
- ceh-2 (Homeobox protein ceh-2): (allele) WBPaper00005973
- unc-13 (Phorbol ester/diacylglycerol-binding protein unc-13;Protein kinase C): (allele) WB:WBVar00241694
- unc-29 (Acetylcholine receptor subunit beta-type unc-29): (allele) WBPaper00029130
- unc-116 (Kinesin heavy chain): (RNAi) WBPaper00044618
- kvs-1 (BTB domain-containing protein): (RNAi) WBPaper00025063
- acc-2 (Acetylcholine-gated chloride channel subunit acc-2): (allele) WBPaper00046043
- C27A12.11 (ncRNA): (allele) WBPaper00005973
- unc-57 (Endophilin-A homolog): (allele) WBPaper00037929
- eat-4 (Major facilitator superfamily (MFS) profile domain-containing protein;putative vesicular glutamate transporter eat-4): (allele) WB:WBVar00000034
- clh-3 (Chloride channel protein;Chloride channel protein clh-3): (allele) WBPaper00028357; (RNAi) WBPaper00004650
- gck-3 (Germinal center kinase 3): (RNAi) WBPaper00024923
- shl-1 (BTB domain-containing protein): (RNAi) WBPaper00006234; (RNAi) WBPaper00028359
- shw-3 (BTB domain-containing protein): (allele) WBPaper00033073
- mrpl-1 (39S ribosomal protein L1, mitochondrial): (allele) WBPaper00042060
- mps-1 (MiRP K channel accessory Subunit): (allele) WBPaper00033073; (RNAi) WBPaper00025063
- unc-63 (Acetylcholine receptor subunit alpha-type unc-63): (allele) WBPaper00029130

Further genes annotated to more specific terms (40):
acr-12, acr-16, apa-2, daf-11, dbl-1, dyb-1, dyc-1, dys-1, F58E10.8, F58H1.7, glr-1, goa-1, gsp-1, gsp-2, gtl-2, lev-8, npr-1, nra-2, nra-4, nrx-1, odr-1, oig-4, rab-3, ric-7, sek-1,
slo-1, snt-1, stg-2, stn-1, syd-2, syd-9, tax-4, unc-26, unc-43, unc-47, unc-49, unc-55, unc-64, unc-77, unc-9

Phenotype: electrophysiology phenotype
Animals exhibit variations in the electrical properties of any of its cells or tissues compared to control.
Identifier: WBPhenotype:0001315
Synonyms: electrophysiology abnormal; electrophysiology variant
Parent terms: is a physiology phenotype
Child terms with annotated genes: current measurement variant (44); voltage measurement variant (3); voltage gated channel activity variant (1)
